Organism: Homo sapiens
Source: miEAA, miRTarBase mature

microRNAs (1):
- hsa-miR-92a-3p

microRNA set: LSM7
